Disease: autosomal recessive chronic granulomatous disease 3
Species: Homo sapiens
Database: Alliance of Genome Resources disease annotations
Description: A chronic granulomatous disease characterized by that autosomal recessive inheritance has material basis in mutation in the NCF4 gene on chromosome 22q12.
Identifier: DOID:0070194
Synonyms: autosomal recessive CGD, cytochrome B-positive, type III; autosomal recessive chronic granulomatous disease cytochrome b-positive type III; CDG3; CGD3; chronic granulomatous disease, due to NCF4 deficiency; GRANULOMATOUS DISEASE, CHRONIC, AUTOSOMAL RECESSIVE, CYTOCHROME B-POSITIVE, TYPE 3
Parent terms: is a autosomal recessive disease; is a chronic granulomatous disease
Evidence codes: IAGP association of genotype and phenotype

Associated genes (1):
- NCF4 (neutrophil cytosolic factor 4): implicated, IAGP
